PDXDC1
Homo sapiens, miEAA, miRTarBase mature

microRNAs (3):
- hsa-miR-615-3p
- hsa-miR-222-3p
- hsa-miR-193b-3p
